Set: SALL4 18804426 ChIP-ChIP XEN Mouse
Species: Mus musculus
Database: Enrichr library ChEA 2022
Study: PMID:18804426
Set type: target genes near binding peaks of a transcription factor in ChIP experiments
Resource: https://maayanlab.cloud/chea3/

Genes (693):
Aak1 Aard Abcc5 Abcc6 Abcd3 Abhd4 Abt1 Acp1 Acsl5 Acvr1 Adam19 Adpgk Adprhl1 Adrb3 Aebp2 Agpat4 Ahctf1 Ahdc1 Akap8l Aldh1a1 Aldh6a1 Aloxe3 Alpk3 Ambp Ank2
Ank3 Ankfy1 Ankrd1 Ankrd42 Anln Ap1g1 Ap1s1 Aplp2 Apoc1 Aptx Aqp11 Aqp8 Arfgap1 Arfip2 Arhgap12 Arhgap17 Arhgap28 Arhgdib Arid3b Arid5b Arl8b Asah1 Asns Asph Asxl1
Asxl2 Atp6v0a1 Atp6v1g3 Rad54l B3gnt5 B4galt5 B4galt6 Baalc Bach2 Bag2 Baiap2l1 Bbx Bcam Bcat2 Bcl10 Bcl2l1 Bmp2k Bmper Bnip3 Bnip3l Btc Btg2 Btn2a2 Bub1 C3ar1
C9 Cables2 Cacna1d Cald1 Capn6 Carhsp1 Casq2 Cat Ccdc50 Ccdc63 Ccna2 Ccnl2 Ccnt2 Cdc6 Cdc7 Cdca7 Cdk2 Cdk5r1 Cdkn1b Cdkn2a Cebpb Chchd3 Chek1 Chic2 Chmp4b
Chmp7 Cited2 Clcn2 Clcn3 Clcn5 Clic6 Cln8 Clnk Cltc Cmtm7 Cnn3 Col1a2 Col27a1 Col4a1 Col4a2 Commd10 Cpa2 Cpeb2 Cpox Cpsf3 Creb3 Crlf3 Crtap Cst3 Cstf2
Cttnbp2nl Cuedc1 Cul1 Cxcl11 Cyp4x1 Cys1 Dab2 Ddah1 Ddx3x Dek Dennd2a Dhrs3 Dhx35 Dkkl1 Dmrta2 Dnajb6 Dnajc10 Dnase1 Dock8 Dok2 Dpm1 Dpp4 Drc8 Dstn Dusp9
Dync1h1 Dyrk3 E2f1 Ect2 Eda Eda2r Edn1 Efna1 Efna4 Efnb1 Efnb2 Egf Egfl7 Ehbp1 Ehd1 Eif5 Elavl4 Elf3 Elmod1 Elovl1 Elovl5 Emb Eml4 Enah Enpep
Etf1 Ets2 Ezh2 F3 Fads6 Fahd1 Fank1 Fasn Fbl Fbxl14 Fbxl19 Fbxo15 Fbxo34 Fbxw7 Fcer1g Fcrl1 Fem1b Fgd3 Fgd4 Fgf10 Fgf3 Fgf7 Fgfr3 Fgfr4 Fhad1
Fignl1 Fkbp1a Flcn Fndc3b Folr1 Fosl2 Foxc1 Foxe1 Foxe3 Frzb Fscn1 Fst Fxyd1 Rufy3 Fzd3 Gab2 Gadd45a Gadd45g Gata4 Gata6 Gbp5 Gbx2 Gcnt1 Gcnt2 Ghr
Gipc2 Gja1 Gna13 Gng5 Gnptab Gopc Gorasp2 Gpc6 Gpr146 Gpr4 Gprc6a Gpx7 Gsta4 Gstm5 Gtf2h5 Habp2 Hes1 Hey1 Hivep1 Hk2 Hmbs Hmg20a Hmox1 Homer2 Hoxa1
Hs6st2 Hspe1 Ifnk Igsf11 Igsf6 Il6 Il6st Insig2 Insrr Ipmk Irf2 Irx5 Itga3 Itm2b Itsn2 Ivns1abp Jak2 Junb Kbtbd3 Kcna3 Kcnb1 Kcnc1 Kcnh2 Kcnip4 Kcnk13
Kcnq5 Kctd9 Kif21a Kifc3 Klb Klf3 Klf5 Klf6 Klhdc1 Klhdc3 Kti12 Ktn1 L3mbtl3 Lama1 Lama4 Lats2 Ldb1 Leap2 Leprot Lgals3 Lgi4 Lhfpl2 Lim2 Lipg Liph
Litaf Lmbr1 Loxl2 Lpin1 Lrig3 Lrp4 Lrpap1 Lrrc36 Lrrc39 Lrrc56 Lrrc61 Lsm8 Lta4h Lypla1 Mafk Map2k4 Map3k1 Map3k2 Map3k3 Mapk1 Mapkapk3 Mapre2 Mastl Mbtps2 Mchr1
Mcm10 Me2 Med6 Meis1 Minpp1 Mkln1 Mmaa Mmp13 Mro Mrpl45 Mrps17 Mrps31 Msgn1 Msh5 Msh6 Msra Msx2 Mtpn Mtss1 Mttp Muc6 Mybl2 Mycn Myh7 Myo6
Myrip Nadk Nck2 Nckap1 Ncoa4 Ndfip1 Ndrg2 Nefl Nek7 Nell2 Nexn Nf1 Nfatc2 Nrf1 Nfia Nfib Nfya Ngly1 Nhej1 Nherf4 Nid1 Nid2 Nkg7 Nmt2 Nostrin
Npas2 Nphp3 Nptxr Nr5a2 Hrg Nrxn2 Nsmaf Nsun2 Nuak1 Nudt4 Ogt Oit3 Opa3 Id3 Orm1 Ormdl3 Osbpl6 Oxr1 P4ha1 P4ha2 Pafah1b3 Paics Pam Pard3 Pard6b
Parp12 Parp16 Pcdhb16 Pcdhga6 Pcmtd2 Pcyt1b Pde1b Pde3b Pde4dip Pde6c Pde8a Pdgfra Pdia5 Pdlim1 Pelo Per2 Pfkfb3 Pgk1 Pgm1 Phldb2 Pigr Pik3cb Pitx2 Pkd1l2 Pkia
Pkn1 Plat Plaur Plekha2 Plekha6 Plekhf1 Plekhg3 Plk2 Pln Plscr1 Pmm2 Pnma1 Pnrc1 Pnrc2 Podxl Polg Polr2h Pou2f1 Ppa2 Ppm1a Ppm1d Ppp1r10 Ppp1r16b Ppp1r2 Ppp1r9a
Ppp2cb Prdx1 Prdx6 Prkce Prkci Pros1 Prps2 Prrg4 Prss23 Ptk6 Ptp4a1 Ptp4a2 Ptpn12 Ptpn14 Ptprb Pum1 Pura Pycr2 Rab11fip5 Rab17 Rab21 Rab30 Rab3il1 Rab5a Rabep1
Rabgap1 Rabggtb Rad52 Ranbp9 Rap1a Rap1gds1 Rap2b Rarb Rbbp5 Rbbp7 Rbms2 Rbpms Rcn1 Rcbtb1 Rdm1 Reep1 Ret Rfk Rfxap Rgl1 Rgn Rgs4 Rhof Rhoq Ripk2
Rnase4 Rnase6 RNASET2 Rnd2 Rnf170 Rnf24 Rnf38 Rnf43 Robo2 Rpia Rpl31 Rps20 Rps6ka6 Rrn3 Rybp S100a1 S100g Sall1 Sall4 Sash1 Satb2 Scgb3a1 Sdad1 Sdc4 Sec14l1
Sec24b Sema4g Serpinh1 Sesn2 Sesn3 Setd5 Wbp4 Sft2d2 Sftpd Sh2d4b Sh3bp4 Shoc2 Six1 Slbp Slc12a6 Slc23a1 Slc25a17 Slc25a36 Slc2a1 Slc34a2 Slc36a4 Slc38a2 Slc39a10 Slc39a14 Slc39a8
Slc43a2 Slc43a3 Slc44a1 Slc44a3 Slc7a6 Slc7a7 Slco4c1 Smad5 Smoc1 Snrpd3 Snx16 Snx2 Snx30 Soat1 Socs3 Sorbs3 Sox17 Sox5 Sox7 Sp1 Spa17 Spock1 Spon2 Spred1 Spry2
Spsb1 Spsb2 Srbd1 Add1 Srebf1 Ssbp3 Sstr4 Stag1 Stard13 Stard4 Stat3 Stil Stim1 Stk17b Stk3 Stk38l Stmn1 Stoml2 Stra6 Strn3 Stx3 Stxbp6 Suclg2 Sulf1 Sult1e1 Supt4a
Susd3 Suv39h1 Syncrip Taf7 Tagln2 Tbc1d1 Tbc1d15 Tbcc Tbl1x Tbl1xr1 Tbr1 Tbx19 Tbx3 Tceal8 Tcerg1l Tcf15 Tcf21 Tek Polk Tex2 Tfpi Thbd Timeless Timp3 Tln1
Tlr4 Tmc7 Tmco1 Tmem144 Tmem71 Tmem86b Tmem9 Tnfrsf1b Tnfrsf21 Tnks Top1 Tor1aip2 Tpp2 Tram2 Trib1 Trim25 Trim28 Trpm2 Tsn Tspan8 Tspan9 Tspyl1 Ttk Ttr Uap1
Ubb Ube2d1 Ube2e3 Ube2h Ube2j1 Ube3c Ubl3 Ucp2 Unc5b Uqcrfs1 Usp13 Usp3 Usp53 Utrn Vamp4 Vamp8 Vangl1 Vcpip1 Vgll1 Vim Vit Vkorc1l1 Vps4b Wdr45 Wdr74
Wee1 Wnk1 Wnt4 Wwc2 Yap1 Ythdf3 Zbtb16 Zbtb37 Zbtb39 Zdhhc15 Zfp42 Zfp62 Zmynd11 Zswim3 Zswim5 Zyx Zzz3
